# GO0030877 beta catenin destruction complex

Organism: Mus musculus
Source: miEAA, miRWalk GO mature

microRNAs (3):
mmu-miR-26a-5p mmu-miR-30e-5p mmu-miR-425-5p
